regulation of mitochondrial membrane permeability involved in programmed necrotic cell death
Rattus norvegicus, Gene Ontology annotations

Any regulation of mitochondrial membrane permeability that is involved in programmed necrotic cell death.

Identifier: GO:1902445
Synonyms: regulation of transport across mitochondrial membrane involved in programmed necrotic cell death
Parent terms: is a regulation of mitochondrial membrane permeability; part of programmed necrotic cell death
Aspect: biological process
Evidence codes: IBA biological aspect of ancestor; IEA electronic annotation; ISO sequence orthology; ISS sequence or structural similarity

Genes annotated directly (3):
- Alkbh7 (Alkbh7 RNA demethylase): involved in, IEA; ISO
- Bax (BCL2 associated X, apoptosis regulator): acts upstream of or within, ISO
- Ppif (peptidylprolyl isomerase F): involved in, ISS; IBA; ISO
